Organism: Homo sapiens
Source: Rat Genome Database disease ontology annotations
Evidence codes: IAGP association of genotype and phenotype

Genes annotated directly (1):
- COL4A6 (collagen type IV alpha 6 chain): IAGP from ClinVar; IAGP from OMIM; IAGP from ClinVar PMID:17576681; 3 more

Disease: X-linked deafness 6
An X-linked nonsyndromic deafness characterized by severe bilateral sensorineural hearing loss with cochlear malformation in males and mild to moderate hearing loss in females with later onset that has material basis in mutation in the COL4A6 gene on chromosome Xq22.3.
Identifier: DOID:0111740
Synonyms: COL4A6-RELATED CONDITION; DEAFNESS, X-LINKED 6; DFNX6; HEARING LOSS, X-LINKED 6
Parent terms: is a X-linked nonsyndromic deafness
